Relations of Saccharomyces cerevisiae PSD2 in curated interaction databases, through Pathway Commons

PSD2 interacts with CCR4 (BioGRID) [PMID 29158339]; CPA1 (IntAct) [PMID 16429126]; CPA2 (IntAct) [PMID 16429126]; EHD3 (IntAct) [PMID 16429126]; HAT1 (IntAct) [PMID 16429126]; MDN1 (IntAct) [PMID 16429126]; MRP1 (IntAct) [PMID 16429126]; MRPS16 (IntAct) [PMID 16429126]; MRPS17 (IntAct) [PMID 16429126]; MRPS28 (IntAct) [PMID 16429126]; MRPS35 (IntAct) [PMID 16429126]; MRPS5 (IntAct/BioGRID) [PMID 11805826, 16429126]; MRPS9 (IntAct) [PMID 16429126]; PRO1 (IntAct) [PMID 16429126]; PTK2 (BioGRID) [PMID 21460040]; PUS7 (IntAct) [PMID 16429126]; RPL10 (IntAct) [PMID 16429126]; RPL38 (IntAct) [PMID 16429126]; SSA1 (IntAct) [PMID 19536198]; TAN1 (IntAct) [PMID 16429126]; USO1 (IntAct) [PMID 16429126]; UTP20 (IntAct) [PMID 16429126].